presynaptic intermediate filament cytoskeleton
Mus musculus, Gene Ontology annotations

The intermediate filament cytoskeleton that is part of a presynapse.

Identifier: GO:0099182
Parent terms: is a intermediate filament cytoskeleton; is a presynaptic cytoskeleton
Aspect: cellular component
Evidence codes: IDA direct assay; IEA electronic annotation; ISO sequence orthology

Genes annotated directly (3):
- Nefl (neurofilament, light polypeptide): is active in, IDA (part of neuromuscular junction) PMID:25232125
- Nefm (neurofilament, medium polypeptide): is active in, IDA (part of neocortex) PMID:25869803; IDA (part of striatum) PMID:25869803
- Rad51 (RAD51 recombinase): is active in, IEA; ISO
